negative regulation of protein localization to lysosome
Gallus gallus, Gene Ontology annotations

Any process that stops, prevents or reduces the frequency, rate or extent of protein localization to lysosome.

Identifier: GO:0150033
Parent terms: is a regulation of protein localization to lysosome; is a negative regulation of protein localization
Regulates: negatively regulates protein localization to lysosome
Aspect: biological process
Evidence codes: IEA electronic annotation

Genes annotated directly (1):
- ROCK2 (Rho associated coiled-coil containing protein kinase 2): involved in, IEA
